olomoucine
Homo sapiens, DSigDB

Evidence: PubChem bioassay activity

Targets (2):
- CYP1A2 (cytochrome P450 family 1 subfamily A member 2)
- CYP2D6 (cytochrome P450 family 2 subfamily D member 6 (gene/pseudogene)): Potency 1.2589 uM; Potency 3.1623 uM
